labyrinthine layer blood vessel development
Homo sapiens, Harmonizome dataset GO Biological Process Annotations 2015

The process whose specific outcome is the progression of a blood vessel of the labyrinthine layer of the placenta over time, from its formation to the mature structure. The embryonic vessels grow through the layer to come in close contact with the maternal blood supply. (Gene Ontology, GO_0060716)

Link: http://amigo.geneontology.org/amigo/term/GO:0060716
Set type: biological process

Genes (20):
AKT1, CCN1, ESX1, FBXW8, FZD5, HES1, HEY1, HEY2, HS6ST1, JUNB, MAPK1, NCOA6, NFE2, NSDHL, OVOL2, PLCD1, PLCD3, PLG, RBPJ, WNT2
